TRAPPC3 (Homo sapiens): relations recorded in curated interaction databases

TRAPPC3 interacts with AMOTL2 (IntAct/BioGRID) [PMID 24255178]; APP (BioGRID) [PMID 21832049]; ATG9A (BioGRID) [PMID 34369648]; BAP1 (BioGRID) [PMID 35446349]; BCL2L14 (IntAct/BioGRID) [PMID 26186194, 28514442, 30833792, 33961781]; CABS1 (BioGRID) [PMID 26186194]; CAD (DIP) [PMID 11805826]; CCDC102B (IntAct/BioGRID) [PMID 28514442]; CCT4 (BioGRID) [PMID 35831314]; CDC45 (IntAct/BioGRID) [PMID 21988832]; CNPY3 (BioGRID) [PMID 36966971]; CRYAA (BioGRID) [PMID 33961781]; DDA1 (BioGRID) [PMID 37689310]; EFTUD2 (BioGRID) [PMID 28515276]; EGFR (IntAct/BioGRID) [PMID 23956138, 35384245]; FASN (DIP) [PMID 11805826]; FGFR1 (IntAct/BioGRID) [PMID 35384245]; GAB2 (BioGRID) [PMID 33961781]; GLB1 (IntAct/BioGRID) [PMID 28514442, 33961781]; HNF4A (BIND) [PMID 14988562]; HOXB6 (BioGRID) [PMID 33961781]; HSCB (IntAct/BioGRID) [PMID 28380382]; HSPA8 (BioGRID) [PMID 32687490]; IFITM1 (BioGRID) [PMID 34709727]; IFITM3 (BioGRID) [PMID 34709727].
TRAPPC3 interacts with INSR (IntAct/BioGRID) [PMID 35384245]; KANK4 (IntAct/BioGRID) [PMID 28514442, 33961781]; KIF14 (BioGRID) [PMID 31586073]; LAMP1 (IntAct/BioGRID) [PMID 29568061]; LIG4 (BioGRID) [PMID 22990118]; LMBR1L (BioGRID) [PMID 31073040]; LMNA (BioGRID) [PMID 32344865]; LRRK2 (IntAct) [PMID 31046837]; LYPD3 (BioGRID) [PMID 26186194]; MAX (BIND) [PMID 12808131]; MB21D2 (IntAct/BioGRID) [PMID 27173435]; MYC (BIND) [PMID 12808131]; NFATC3 (IntAct/BioGRID) [PMID 35140242]; PDLIM7 (IntAct/BioGRID) [PMID 27173435]; PLEKHF2 (IntAct/BioGRID) [PMID 25416956]; PRKN (BioGRID) [PMID 35256949]; RAB11A (IntAct/BioGRID) [PMID 29568061]; RAB3IL1 (IntAct/BioGRID) [PMID 27173435]; RAB3IP (IntAct/BioGRID) [PMID 21273506, 27173435]; RAB43 (BioGRID) [PMID 33961781]; RECQL4 (BioGRID) [PMID 29229926]; RUFY4 (BioGRID) [PMID 33961781]; STMN4 (IntAct/BioGRID) [PMID 28514442, 33961781]; SULT1A2 (BioGRID) [PMID 26186194]; SWSAP1 (IntAct) [PMID 31665741].
TRAPPC3 interacts with TBC1D14 (IntAct/BioGRID) [PMID 28514442, 33961781]; TESMIN (BioGRID) [PMID 33961781]; TGOLN2 (IntAct/BioGRID) [PMID 29568061]; TMEM102 (IntAct/BioGRID) [PMID 27173435]; TRAPPC1 (IntAct/DIP/BioGRID) [PMID 11805826, 16828797, 21525244, 27173435, 28514442, 32296183 and 2 more]; TRAPPC10 (IntAct/DIP/BioGRID) [PMID 11805826, 21273506, 27173435, 35831314]; TRAPPC11 (DIP/BioGRID) [PMID 11805826, 21525244, 35271311]; TRAPPC12 (IntAct/DIP/BioGRID) [PMID 11805826, 26186194, 28514442, 33961781]; TRAPPC13 (IntAct/DIP/BioGRID) [PMID 11805826, 21453443]; TRAPPC2 (IntAct/DIP/BioGRID/HPRD) [PMID 11805826, 18930054, 21273506, 21525244, 21827752, 28514442 and 3 more]; TRAPPC2B (IntAct/DIP/BioGRID/HPRD) [PMID 11805826, 18930054, 21525244, 21827752, 28514442, 32296183 and 2 more]; TRAPPC2L (IntAct/BioGRID/HPRD) [PMID 16189514, 21453443, 21525244, 21827752, 25416956, 27173435 and 3 more]; TRAPPC4 (IntAct/DIP/BioGRID) [PMID 11805826, 21273506, 26344197, 27173435, 35831314]; TRAPPC5 (IntAct/BioGRID) [PMID 21525244, 26344197, 28514442, 32296183, 33961781]; TRAPPC6A (IntAct/DIP/BioGRID/HPRD) [PMID 11805826, 16189514, 16828797, 18930054, 21525244, 25416956 and 2 more]; TRAPPC6B (IntAct/DIP/BioGRID/HPRD) [PMID 16828797, 16908848, 18930054, 21525244, 26344197]; TRAPPC8 (IntAct/DIP/BioGRID) [PMID 11805826, 21453443, 21525244, 35831314]; TRAPPC9 (IntAct/BioGRID/HPRD) [PMID 18930054, 21273506, 27173435, 35697692, 35831314]; TRIM25 (BioGRID) [PMID 29117863]; TRIM67 (BioGRID) [PMID 36215168]; VCAM1 (IntAct/BioGRID) [PMID 19738201, 22623428]; ZRANB1 (BioGRID) [PMID 35944360].
TRAPPC3 is in a complex with TRAPPC1 (IntAct/CORUM) [PMID 14681455, 21525244, 24917561, 27066478]; TRAPPC10 (IntAct/CORUM) [PMID 14681455, 21525244, 24917561, 27066478]; TRAPPC11 (IntAct/CORUM) [PMID 14681455, 21525244, 24917561, 27066478]; TRAPPC12 (IntAct/CORUM) [PMID 14681455, 21525244, 24917561, 27066478]; TRAPPC13 (IntAct) [PMID 14681455, 24917561, 27066478]; TRAPPC2 (IntAct/CORUM) [PMID 14681455, 21525244, 24917561, 27066478]; TRAPPC2B (IntAct) [PMID 14681455, 24917561, 27066478]; TRAPPC2L (IntAct/CORUM) [PMID 14681455, 21525244, 24917561, 27066478]; TRAPPC3L (CORUM) [PMID 21525244]; TRAPPC4 (IntAct/CORUM) [PMID 14681455, 21525244, 24917561, 27066478]; TRAPPC5 (IntAct/CORUM) [PMID 14681455, 21525244, 24917561, 27066478]; TRAPPC6A (IntAct/CORUM) [PMID 14681455, 21525244, 24917561, 27066478]; TRAPPC6B (IntAct/CORUM) [PMID 14681455, 21525244, 24917561, 27066478]; TRAPPC8 (IntAct/CORUM) [PMID 14681455, 21525244, 24917561, 27066478]; TRAPPC9 (IntAct/CORUM) [PMID 14681455, 21525244, 24917561, 27066478].